# FLI1 (Fli-1 proto-oncogene, ETS transcription factor)

Organism: Homo sapiens
Source: TransmiR v3, ChIP-seq

Level 1: binding at a predicted promoter (512):
hsa-let-7a-2, hsa-let-7c, hsa-let-7e, hsa-mir-100, hsa-mir-10392, hsa-mir-10393, hsa-mir-10394, hsa-mir-10395, hsa-mir-10396a, hsa-mir-10396b, hsa-mir-10397, hsa-mir-10398, hsa-mir-10399, hsa-mir-10400, hsa-mir-10401, hsa-mir-10522, hsa-mir-10523, hsa-mir-10525, hsa-mir-10526, hsa-mir-106b, hsa-mir-10a, hsa-mir-11399, hsa-mir-11400, hsa-mir-11401, hsa-mir-1179,
hsa-mir-1180, hsa-mir-1182, hsa-mir-1184-2, hsa-mir-1184-3, hsa-mir-1193, hsa-mir-1197, hsa-mir-1199, hsa-mir-1203, hsa-mir-1205, hsa-mir-1206, hsa-mir-1207, hsa-mir-1208, hsa-mir-12114, hsa-mir-12115, hsa-mir-12119, hsa-mir-12122, hsa-mir-12124, hsa-mir-12125, hsa-mir-12127, hsa-mir-12128, hsa-mir-12129, hsa-mir-12130, hsa-mir-12135, hsa-mir-12136, hsa-mir-1225,
hsa-mir-1231, hsa-mir-1234, hsa-mir-124-3, hsa-mir-1246, hsa-mir-1249, hsa-mir-1252, hsa-mir-1255b-2, hsa-mir-125a, hsa-mir-125b-1, hsa-mir-125b-2, hsa-mir-1263, hsa-mir-1271, hsa-mir-128-1, hsa-mir-128-2, hsa-mir-1285-2, hsa-mir-129-2, hsa-mir-1301, hsa-mir-1302-10, hsa-mir-1302-2, hsa-mir-1302-3, hsa-mir-1302-9, hsa-mir-130a, hsa-mir-132, hsa-mir-135a-1, hsa-mir-137,
hsa-mir-139, hsa-mir-141, hsa-mir-143, hsa-mir-145, hsa-mir-151a, hsa-mir-151b, hsa-mir-152, hsa-mir-153-1, hsa-mir-1538, hsa-mir-181a-1, hsa-mir-181a-2, hsa-mir-181b-1, hsa-mir-181b-2, hsa-mir-181c, hsa-mir-181d, hsa-mir-1843, hsa-mir-190a, hsa-mir-1910, hsa-mir-1915, hsa-mir-192, hsa-mir-193b, hsa-mir-194-2, hsa-mir-195, hsa-mir-196a-2, hsa-mir-197,
hsa-mir-1972-1, hsa-mir-1972-2, hsa-mir-198, hsa-mir-200a, hsa-mir-200b, hsa-mir-200c, hsa-mir-204, hsa-mir-2114, hsa-mir-2115, hsa-mir-212, hsa-mir-219a-1, hsa-mir-219a-2, hsa-mir-221, hsa-mir-222, hsa-mir-2355, hsa-mir-23a, hsa-mir-23b, hsa-mir-24-1, hsa-mir-24-2, hsa-mir-2467, hsa-mir-25, hsa-mir-2681, hsa-mir-2682, hsa-mir-27a, hsa-mir-27b,
hsa-mir-299, hsa-mir-29a, hsa-mir-29b-1, hsa-mir-302a, hsa-mir-302b, hsa-mir-302c, hsa-mir-302d, hsa-mir-3117, hsa-mir-3124, hsa-mir-3132, hsa-mir-3133, hsa-mir-3135b, hsa-mir-3141, hsa-mir-3143, hsa-mir-3145, hsa-mir-3148, hsa-mir-3150b, hsa-mir-3151, hsa-mir-3155b, hsa-mir-3159, hsa-mir-3161, hsa-mir-3166, hsa-mir-3169, hsa-mir-3170, hsa-mir-3179-2,
hsa-mir-3179-3, hsa-mir-3180-1, hsa-mir-3180-2, hsa-mir-3180-3, hsa-mir-3180-4, hsa-mir-3180-5, hsa-mir-3183, hsa-mir-3185, hsa-mir-3186, hsa-mir-3188, hsa-mir-3190, hsa-mir-3193, hsa-mir-3195, hsa-mir-3198-2, hsa-mir-3199-1, hsa-mir-3202-2, hsa-mir-320b-1, hsa-mir-323a, hsa-mir-329-1, hsa-mir-329-2, hsa-mir-335, hsa-mir-3529, hsa-mir-3609, hsa-mir-3619, hsa-mir-3621,
hsa-mir-3622a, hsa-mir-3648-1, hsa-mir-3648-2, hsa-mir-3649, hsa-mir-3650, hsa-mir-3652, hsa-mir-365a, hsa-mir-3661, hsa-mir-3663, hsa-mir-3666, hsa-mir-3668, hsa-mir-367, hsa-mir-3670-1, hsa-mir-3670-3, hsa-mir-3670-4, hsa-mir-3674, hsa-mir-3675, hsa-mir-3678, hsa-mir-3679, hsa-mir-3681, hsa-mir-3686, hsa-mir-3688-2, hsa-mir-370, hsa-mir-3714, hsa-mir-379,
hsa-mir-380, hsa-mir-3907, hsa-mir-3908, hsa-mir-3912, hsa-mir-3913-1, hsa-mir-3913-2, hsa-mir-3919, hsa-mir-3920, hsa-mir-3921, hsa-mir-3925, hsa-mir-3927, hsa-mir-3928, hsa-mir-3934, hsa-mir-3940, hsa-mir-3945, hsa-mir-411, hsa-mir-4256, hsa-mir-4260, hsa-mir-4262, hsa-mir-4265, hsa-mir-4270, hsa-mir-4275, hsa-mir-4276, hsa-mir-4281, hsa-mir-4282,
hsa-mir-4284, hsa-mir-4289, hsa-mir-429, hsa-mir-4290, hsa-mir-4291, hsa-mir-4292, hsa-mir-4296, hsa-mir-4297, hsa-mir-4304, hsa-mir-4309, hsa-mir-4310, hsa-mir-4311, hsa-mir-4316, hsa-mir-4318, hsa-mir-4322, hsa-mir-4323, hsa-mir-4329, hsa-mir-4425, hsa-mir-4429, hsa-mir-4432, hsa-mir-4436b-1, hsa-mir-4437, hsa-mir-4440, hsa-mir-4441, hsa-mir-4442,
hsa-mir-4444-2, hsa-mir-4452, hsa-mir-4455, hsa-mir-4463, hsa-mir-4464, hsa-mir-4466, hsa-mir-4468, hsa-mir-4473, hsa-mir-4474, hsa-mir-4476, hsa-mir-4477a, hsa-mir-4477b, hsa-mir-4486, hsa-mir-4487, hsa-mir-4488, hsa-mir-4494, hsa-mir-4495, hsa-mir-4496, hsa-mir-4497, hsa-mir-449a, hsa-mir-449b, hsa-mir-449c, hsa-mir-4505, hsa-mir-4507, hsa-mir-4508,
hsa-mir-4513, hsa-mir-4514, hsa-mir-4520-2, hsa-mir-4521, hsa-mir-4522, hsa-mir-4524a, hsa-mir-4526, hsa-mir-4530, hsa-mir-4536-1, hsa-mir-4536-2, hsa-mir-4537, hsa-mir-4538, hsa-mir-4539, hsa-mir-4540, hsa-mir-4638, hsa-mir-4640, hsa-mir-4641, hsa-mir-4645, hsa-mir-4649, hsa-mir-4660, hsa-mir-4665, hsa-mir-4667, hsa-mir-4669, hsa-mir-4670, hsa-mir-4672,
hsa-mir-4674, hsa-mir-4678, hsa-mir-4680, hsa-mir-4682, hsa-mir-4688, hsa-mir-4693, hsa-mir-4697, hsa-mir-4699, hsa-mir-4705, hsa-mir-4708, hsa-mir-4710, hsa-mir-4711, hsa-mir-4712, hsa-mir-4714, hsa-mir-4716, hsa-mir-4726, hsa-mir-4728, hsa-mir-4731, hsa-mir-4734, hsa-mir-4736, hsa-mir-4737, hsa-mir-4740, hsa-mir-4746, hsa-mir-4752, hsa-mir-4753,
hsa-mir-4754, hsa-mir-4756, hsa-mir-4757, hsa-mir-4759, hsa-mir-4767, hsa-mir-4772, hsa-mir-4776-1, hsa-mir-4778, hsa-mir-4793, hsa-mir-4794, hsa-mir-4796, hsa-mir-4802, hsa-mir-486-1, hsa-mir-494, hsa-mir-495, hsa-mir-497, hsa-mir-5002, hsa-mir-5004, hsa-mir-5010, hsa-mir-505, hsa-mir-5087, hsa-mir-5088, hsa-mir-5092, hsa-mir-5093, hsa-mir-511,
hsa-mir-5186, hsa-mir-5188, hsa-mir-5189, hsa-mir-5190, hsa-mir-5191, hsa-mir-543, hsa-mir-548ak, hsa-mir-548al, hsa-mir-548aq, hsa-mir-548at, hsa-mir-548au, hsa-mir-548av, hsa-mir-548bb, hsa-mir-548f-1, hsa-mir-548f-3, hsa-mir-548h-2, hsa-mir-548h-4, hsa-mir-548o, hsa-mir-548z, hsa-mir-551a, hsa-mir-551b, hsa-mir-5571, hsa-mir-5584, hsa-mir-559, hsa-mir-5590,
hsa-mir-561, hsa-mir-563, hsa-mir-564, hsa-mir-568, hsa-mir-5680, hsa-mir-5681a, hsa-mir-5682, hsa-mir-5683, hsa-mir-5684, hsa-mir-5685, hsa-mir-5692c-2, hsa-mir-5693, hsa-mir-5696, hsa-mir-5698, hsa-mir-570, hsa-mir-5703, hsa-mir-572, hsa-mir-575, hsa-mir-5787, hsa-mir-582, hsa-mir-584, hsa-mir-596, hsa-mir-603, hsa-mir-604, hsa-mir-606,
hsa-mir-6071, hsa-mir-6073, hsa-mir-6074, hsa-mir-6077, hsa-mir-6080, hsa-mir-6081, hsa-mir-6083, hsa-mir-6084, hsa-mir-6085, hsa-mir-6089-1, hsa-mir-6090, hsa-mir-6129, hsa-mir-6131, hsa-mir-6132, hsa-mir-615, hsa-mir-634, hsa-mir-639, hsa-mir-650, hsa-mir-6505, hsa-mir-6511a-2, hsa-mir-6515, hsa-mir-6529, hsa-mir-661, hsa-mir-663a, hsa-mir-670,
hsa-mir-6716, hsa-mir-6717, hsa-mir-6722, hsa-mir-6724-1, hsa-mir-6724-2, hsa-mir-6724-3, hsa-mir-6724-4, hsa-mir-6737, hsa-mir-675, hsa-mir-6756, hsa-mir-676, hsa-mir-6760, hsa-mir-6761, hsa-mir-6764, hsa-mir-6770-2, hsa-mir-6773, hsa-mir-6782, hsa-mir-6788, hsa-mir-6794, hsa-mir-6796, hsa-mir-6809, hsa-mir-6814, hsa-mir-6829, hsa-mir-6833, hsa-mir-6835,
hsa-mir-6843, hsa-mir-6859-2, hsa-mir-6860, hsa-mir-6863, hsa-mir-6875, hsa-mir-6880, hsa-mir-6883, hsa-mir-6886, hsa-mir-6891, hsa-mir-7-1, hsa-mir-7-2, hsa-mir-7-3, hsa-mir-7109, hsa-mir-711, hsa-mir-7112, hsa-mir-7114, hsa-mir-7152, hsa-mir-7155, hsa-mir-7159, hsa-mir-718, hsa-mir-758, hsa-mir-759, hsa-mir-760, hsa-mir-7702, hsa-mir-7703,
hsa-mir-7704, hsa-mir-7845, hsa-mir-7846, hsa-mir-7849, hsa-mir-7852, hsa-mir-7855, hsa-mir-7973-2, hsa-mir-8052, hsa-mir-8055, hsa-mir-8059, hsa-mir-8065, hsa-mir-8067, hsa-mir-8071-2, hsa-mir-8074, hsa-mir-8075, hsa-mir-8076, hsa-mir-8079, hsa-mir-8087, hsa-mir-8485, hsa-mir-873, hsa-mir-874, hsa-mir-876, hsa-mir-887, hsa-mir-9-1, hsa-mir-9-2,
hsa-mir-9-3, hsa-mir-93, hsa-mir-935, hsa-mir-938, hsa-mir-944, hsa-mir-9718, hsa-mir-9898, hsa-mir-9902-1, hsa-mir-9903, hsa-mir-9986, hsa-mir-99a, hsa-mir-99b

Level 2: binding at a promoter supported by high-throughput data (683):
hsa-let-7a-1, hsa-let-7a-3, hsa-let-7b, hsa-let-7d, hsa-let-7f-1, hsa-let-7f-2, hsa-let-7g, hsa-let-7i, hsa-mir-101-1, hsa-mir-101-2, hsa-mir-103a-1, hsa-mir-103a-2, hsa-mir-107, hsa-mir-1178, hsa-mir-1181, hsa-mir-1183, hsa-mir-1184-1, hsa-mir-1200, hsa-mir-1204, hsa-mir-1224, hsa-mir-1226, hsa-mir-1227, hsa-mir-1229, hsa-mir-1233-1, hsa-mir-1233-2,
hsa-mir-1236, hsa-mir-1237, hsa-mir-1238, hsa-mir-1243, hsa-mir-1244-1, hsa-mir-1248, hsa-mir-1254-1, hsa-mir-1255a, hsa-mir-1256, hsa-mir-126, hsa-mir-1266, hsa-mir-1268b, hsa-mir-1273c, hsa-mir-1273d, hsa-mir-1273h, hsa-mir-1276, hsa-mir-1277, hsa-mir-1278, hsa-mir-1281, hsa-mir-1284, hsa-mir-1285-1, hsa-mir-1287, hsa-mir-1288, hsa-mir-1289-1, hsa-mir-1290,
hsa-mir-1291, hsa-mir-1292, hsa-mir-1293, hsa-mir-1294, hsa-mir-1296, hsa-mir-1302-11, hsa-mir-1302-4, hsa-mir-1302-5, hsa-mir-1303, hsa-mir-1304, hsa-mir-1306, hsa-mir-1307, hsa-mir-130b, hsa-mir-1322, hsa-mir-1343, hsa-mir-135b, hsa-mir-140, hsa-mir-142, hsa-mir-146a, hsa-mir-146b, hsa-mir-148a, hsa-mir-149, hsa-mir-150, hsa-mir-1537, hsa-mir-1539,
hsa-mir-155, hsa-mir-15a, hsa-mir-15b, hsa-mir-16-1, hsa-mir-16-2, hsa-mir-17, hsa-mir-182, hsa-mir-1825, hsa-mir-183, hsa-mir-185, hsa-mir-186, hsa-mir-187, hsa-mir-18a, hsa-mir-1908, hsa-mir-1909, hsa-mir-191, hsa-mir-1913, hsa-mir-1914, hsa-mir-193a, hsa-mir-196b, hsa-mir-1976, hsa-mir-199a-2, hsa-mir-199b, hsa-mir-19a, hsa-mir-19b-1,
hsa-mir-20a, hsa-mir-21, hsa-mir-210, hsa-mir-2110, hsa-mir-214, hsa-mir-22, hsa-mir-223, hsa-mir-2276, hsa-mir-2277, hsa-mir-2278, hsa-mir-26a-2, hsa-mir-26b, hsa-mir-28, hsa-mir-2861, hsa-mir-2909, hsa-mir-296, hsa-mir-298, hsa-mir-29b-2, hsa-mir-29c, hsa-mir-301a, hsa-mir-301b, hsa-mir-3064, hsa-mir-30b, hsa-mir-30c-1, hsa-mir-30d,
hsa-mir-30e, hsa-mir-3115, hsa-mir-3119-2, hsa-mir-3120, hsa-mir-3121, hsa-mir-3122, hsa-mir-3125, hsa-mir-3126, hsa-mir-3128, hsa-mir-3134, hsa-mir-3135a, hsa-mir-3136, hsa-mir-3137, hsa-mir-3138, hsa-mir-3139, hsa-mir-3140, hsa-mir-3142, hsa-mir-3146, hsa-mir-3150a, hsa-mir-3153, hsa-mir-3154, hsa-mir-3155a, hsa-mir-3157, hsa-mir-3158-1, hsa-mir-3160-1,
hsa-mir-3162, hsa-mir-3163, hsa-mir-3164, hsa-mir-3165, hsa-mir-3173, hsa-mir-3174, hsa-mir-3175, hsa-mir-3176, hsa-mir-3177, hsa-mir-3178, hsa-mir-3179-1, hsa-mir-3179-4, hsa-mir-3181, hsa-mir-3192, hsa-mir-3198-1, hsa-mir-3199-2, hsa-mir-32, hsa-mir-3202-1, hsa-mir-320a, hsa-mir-320b-2, hsa-mir-320e, hsa-mir-324, hsa-mir-326, hsa-mir-330, hsa-mir-339,
hsa-mir-33a, hsa-mir-33b, hsa-mir-340, hsa-mir-342, hsa-mir-345, hsa-mir-3605, hsa-mir-3607, hsa-mir-361, hsa-mir-3610, hsa-mir-3611, hsa-mir-3613, hsa-mir-3614, hsa-mir-3615, hsa-mir-3618, hsa-mir-3620, hsa-mir-3651, hsa-mir-3653, hsa-mir-3654, hsa-mir-3655, hsa-mir-3656, hsa-mir-3657, hsa-mir-3658, hsa-mir-365b, hsa-mir-3662, hsa-mir-3667,
hsa-mir-3671, hsa-mir-3677, hsa-mir-3680-1, hsa-mir-3680-2, hsa-mir-3684, hsa-mir-3690-1, hsa-mir-3691, hsa-mir-3692, hsa-mir-378a, hsa-mir-378d-2, hsa-mir-378e, hsa-mir-378g, hsa-mir-3909, hsa-mir-3916, hsa-mir-3917, hsa-mir-3922, hsa-mir-3926-1, hsa-mir-3929, hsa-mir-3936, hsa-mir-3939, hsa-mir-3942, hsa-mir-3944, hsa-mir-3960, hsa-mir-3975, hsa-mir-3978,
hsa-mir-424, hsa-mir-425, hsa-mir-4257, hsa-mir-4258, hsa-mir-4263, hsa-mir-4285, hsa-mir-4295, hsa-mir-4306, hsa-mir-4308, hsa-mir-4312, hsa-mir-4315-1, hsa-mir-4315-2, hsa-mir-4326, hsa-mir-4420, hsa-mir-4422, hsa-mir-4423, hsa-mir-4424, hsa-mir-4434, hsa-mir-4435-1, hsa-mir-4435-2, hsa-mir-4439, hsa-mir-4444-1, hsa-mir-4445, hsa-mir-4448, hsa-mir-4449,
hsa-mir-4451, hsa-mir-4453, hsa-mir-4457, hsa-mir-4459, hsa-mir-4461, hsa-mir-4467, hsa-mir-4469, hsa-mir-4470, hsa-mir-4479, hsa-mir-4480, hsa-mir-4482, hsa-mir-4485, hsa-mir-4489, hsa-mir-4498, hsa-mir-4499, hsa-mir-4504, hsa-mir-4506, hsa-mir-450a-1, hsa-mir-450a-2, hsa-mir-450b, hsa-mir-4511, hsa-mir-4512, hsa-mir-4515, hsa-mir-4517, hsa-mir-4518,
hsa-mir-4519, hsa-mir-4523, hsa-mir-4533, hsa-mir-454, hsa-mir-4632, hsa-mir-4633, hsa-mir-4637, hsa-mir-4639, hsa-mir-4642, hsa-mir-4644, hsa-mir-4646, hsa-mir-4647, hsa-mir-4648, hsa-mir-4651, hsa-mir-4653, hsa-mir-4654, hsa-mir-4655, hsa-mir-4657, hsa-mir-4658, hsa-mir-4659a, hsa-mir-4663, hsa-mir-4664, hsa-mir-4666a, hsa-mir-4668, hsa-mir-4671,
hsa-mir-4673, hsa-mir-4676, hsa-mir-4677, hsa-mir-4681, hsa-mir-4685, hsa-mir-4687, hsa-mir-4690, hsa-mir-4695, hsa-mir-4698, hsa-mir-4700, hsa-mir-4706, hsa-mir-4707, hsa-mir-4709, hsa-mir-4715, hsa-mir-4720, hsa-mir-4721, hsa-mir-4722, hsa-mir-4723, hsa-mir-4725, hsa-mir-4727, hsa-mir-4729, hsa-mir-4730, hsa-mir-4733, hsa-mir-4738, hsa-mir-4741,
hsa-mir-4742, hsa-mir-4743, hsa-mir-4744, hsa-mir-4745, hsa-mir-4747, hsa-mir-4748, hsa-mir-4749, hsa-mir-4750, hsa-mir-4751, hsa-mir-4755, hsa-mir-4761, hsa-mir-4762, hsa-mir-4763, hsa-mir-4764, hsa-mir-4765, hsa-mir-4766, hsa-mir-4769, hsa-mir-4771-2, hsa-mir-4774, hsa-mir-4775, hsa-mir-4777, hsa-mir-4779, hsa-mir-4781, hsa-mir-4782, hsa-mir-4784,
hsa-mir-4785, hsa-mir-4786, hsa-mir-4787, hsa-mir-4795, hsa-mir-4797, hsa-mir-4799, hsa-mir-4800, hsa-mir-4804, hsa-mir-484, hsa-mir-491, hsa-mir-4999, hsa-mir-499a, hsa-mir-5000, hsa-mir-5001, hsa-mir-5003, hsa-mir-5006, hsa-mir-5009, hsa-mir-503, hsa-mir-5047, hsa-mir-5089, hsa-mir-5090, hsa-mir-5091, hsa-mir-5094, hsa-mir-5096, hsa-mir-5192,
hsa-mir-5193, hsa-mir-5194, hsa-mir-5196, hsa-mir-542, hsa-mir-544b, hsa-mir-548aa-2, hsa-mir-548ac, hsa-mir-548ag-2, hsa-mir-548ar, hsa-mir-548as, hsa-mir-548aw, hsa-mir-548b, hsa-mir-548c, hsa-mir-548d-1, hsa-mir-548e, hsa-mir-548j, hsa-mir-548k, hsa-mir-548l, hsa-mir-548n, hsa-mir-548o-2, hsa-mir-548s, hsa-mir-548t, hsa-mir-548u, hsa-mir-550a-1, hsa-mir-550a-2,
hsa-mir-550a-3, hsa-mir-553, hsa-mir-555, hsa-mir-556, hsa-mir-558, hsa-mir-5581, hsa-mir-5582, hsa-mir-5585, hsa-mir-5586, hsa-mir-5587, hsa-mir-5588, hsa-mir-562, hsa-mir-5687, hsa-mir-5689, hsa-mir-569, hsa-mir-5690, hsa-mir-5695, hsa-mir-5697, hsa-mir-5702, hsa-mir-5706, hsa-mir-571, hsa-mir-576, hsa-mir-579, hsa-mir-580, hsa-mir-581,
hsa-mir-583, hsa-mir-586, hsa-mir-588, hsa-mir-589, hsa-mir-590, hsa-mir-591, hsa-mir-593, hsa-mir-597, hsa-mir-598, hsa-mir-599, hsa-mir-600, hsa-mir-601, hsa-mir-607, hsa-mir-6070, hsa-mir-6075, hsa-mir-6079, hsa-mir-609, hsa-mir-611, hsa-mir-612, hsa-mir-6124, hsa-mir-6125, hsa-mir-613, hsa-mir-6133, hsa-mir-616, hsa-mir-6165,
hsa-mir-619, hsa-mir-620, hsa-mir-621, hsa-mir-623, hsa-mir-624, hsa-mir-625, hsa-mir-626, hsa-mir-627, hsa-mir-628, hsa-mir-629, hsa-mir-630, hsa-mir-632, hsa-mir-635, hsa-mir-636, hsa-mir-637, hsa-mir-638, hsa-mir-640, hsa-mir-641, hsa-mir-643, hsa-mir-644a, hsa-mir-646, hsa-mir-647, hsa-mir-648, hsa-mir-6501, hsa-mir-6502,
hsa-mir-6503, hsa-mir-6504, hsa-mir-6506, hsa-mir-6508, hsa-mir-6509, hsa-mir-6511a-1, hsa-mir-6511b-1, hsa-mir-6511b-2, hsa-mir-6512, hsa-mir-6513, hsa-mir-6514, hsa-mir-6516, hsa-mir-652, hsa-mir-658, hsa-mir-659, hsa-mir-664a, hsa-mir-664b, hsa-mir-671, hsa-mir-6719, hsa-mir-6721, hsa-mir-6723, hsa-mir-6726, hsa-mir-6727, hsa-mir-6728, hsa-mir-6729,
hsa-mir-6730, hsa-mir-6731, hsa-mir-6732, hsa-mir-6733, hsa-mir-6734, hsa-mir-6735, hsa-mir-6736, hsa-mir-6738, hsa-mir-6739, hsa-mir-6740, hsa-mir-6741, hsa-mir-6742, hsa-mir-6743, hsa-mir-6745, hsa-mir-6746, hsa-mir-6747, hsa-mir-6748, hsa-mir-6749, hsa-mir-6750, hsa-mir-6751, hsa-mir-6752, hsa-mir-6753, hsa-mir-6754, hsa-mir-6755, hsa-mir-6757,
hsa-mir-6758, hsa-mir-6759, hsa-mir-6762, hsa-mir-6763, hsa-mir-6766, hsa-mir-6767, hsa-mir-6768, hsa-mir-6769a, hsa-mir-6769b, hsa-mir-6770-1, hsa-mir-6770-3, hsa-mir-6771, hsa-mir-6772, hsa-mir-6775, hsa-mir-6776, hsa-mir-6777, hsa-mir-6778, hsa-mir-6779, hsa-mir-6780a, hsa-mir-6780b, hsa-mir-6781, hsa-mir-6783, hsa-mir-6785, hsa-mir-6786, hsa-mir-6787,
hsa-mir-6789, hsa-mir-6790, hsa-mir-6791, hsa-mir-6793, hsa-mir-6797, hsa-mir-6798, hsa-mir-6799, hsa-mir-6800, hsa-mir-6801, hsa-mir-6802, hsa-mir-6803, hsa-mir-6804, hsa-mir-6805, hsa-mir-6806, hsa-mir-6807, hsa-mir-6808, hsa-mir-6810, hsa-mir-6812, hsa-mir-6813, hsa-mir-6816, hsa-mir-6818, hsa-mir-6819, hsa-mir-6821, hsa-mir-6822, hsa-mir-6823,
hsa-mir-6824, hsa-mir-6825, hsa-mir-6826, hsa-mir-6827, hsa-mir-6831, hsa-mir-6832, hsa-mir-6834, hsa-mir-6836, hsa-mir-6837, hsa-mir-6838, hsa-mir-6839, hsa-mir-6840, hsa-mir-6842, hsa-mir-6844, hsa-mir-6845, hsa-mir-6846, hsa-mir-6847, hsa-mir-6848, hsa-mir-6849, hsa-mir-6850, hsa-mir-6851, hsa-mir-6852, hsa-mir-6853, hsa-mir-6854, hsa-mir-6855,
hsa-mir-6856, hsa-mir-6857, hsa-mir-6859-1, hsa-mir-6859-3, hsa-mir-6861, hsa-mir-6862-1, hsa-mir-6862-2, hsa-mir-6864, hsa-mir-6865, hsa-mir-6866, hsa-mir-6868, hsa-mir-6869, hsa-mir-6870, hsa-mir-6871, hsa-mir-6873, hsa-mir-6874, hsa-mir-6876, hsa-mir-6877, hsa-mir-6878, hsa-mir-6879, hsa-mir-6881, hsa-mir-6882, hsa-mir-6885, hsa-mir-6889, hsa-mir-6890,
hsa-mir-6892, hsa-mir-6893, hsa-mir-6894, hsa-mir-6895, hsa-mir-7106, hsa-mir-7107, hsa-mir-7108, hsa-mir-7110, hsa-mir-7111, hsa-mir-7150, hsa-mir-7157, hsa-mir-7161, hsa-mir-744, hsa-mir-761, hsa-mir-762, hsa-mir-7641-2, hsa-mir-765, hsa-mir-766, hsa-mir-769, hsa-mir-7705, hsa-mir-7706, hsa-mir-7847, hsa-mir-7848, hsa-mir-7850, hsa-mir-7851,
hsa-mir-7853, hsa-mir-7854, hsa-mir-7856, hsa-mir-7974, hsa-mir-7976, hsa-mir-8057, hsa-mir-8063, hsa-mir-8064, hsa-mir-8066, hsa-mir-8072, hsa-mir-8077, hsa-mir-8082, hsa-mir-8085, hsa-mir-8086, hsa-mir-875, hsa-mir-877, hsa-mir-922, hsa-mir-92a-1, hsa-mir-92b, hsa-mir-933, hsa-mir-937, hsa-mir-939, hsa-mir-940, hsa-mir-941-1, hsa-mir-941-2,
hsa-mir-941-3, hsa-mir-941-4, hsa-mir-941-5, hsa-mir-942, hsa-mir-943, hsa-mir-95, hsa-mir-96, hsa-mir-98
